GO term: cytoplasmic microtubule
Species: Gallus gallus
Database: Gene Ontology annotations
Description: Any microtubule in the cytoplasm of a cell.
Identifier: GO:0005881
Parent terms: is a microtubule; part of cytoplasm
Child terms with annotated genes: astral microtubule (8); axonemal microtubule (30); cortical microtubule (1)
Aspect: cellular component
Evidence codes: IBA biological aspect of ancestor; IEA electronic annotation; ISS sequence or structural similarity

Genes annotated directly (6):
- APC (APC, WNT signaling pathway regulator): colocalizes with, IBA
- APC2 (APC2, WNT signaling pathway regulator): colocalizes with, IBA; IEA
- ARHGAP18 (Rho GTPase activating protein 18): part of, IEA
- BICD1 (BICD cargo adaptor 1): colocalizes with, IEA
- CYLD (CYLD lysine 63 deubiquitinase): colocalizes with, IEA
- TPT1 (tumor protein, translationally-controlled 1): located in, ISS (exists during mitotic cell cycle)

Genes annotated directly: is active in, IBA (8):
DYNC1H1, SYBU, CLASP2, MAPRE2, SNPH, TOGARAM2, MAPRE3, FAM179B

Genes annotated directly: is active in, IBA | located in, IEA (6):
- GRAMD3 (GRAM domain containing 3)
- GTSE1 (G2 and S-phase expressed 1)
- MAP10 (microtubule associated protein 10)
- CFAP96 (cilia and flagella associated protein 96)
- REEP2 (receptor accessory protein 2)
- ENKD1 (enkurin domain containing 1)

Genes annotated directly: located in, IEA (9):
HID1, CLMP, SERP1, SPACA9, FAM161B, TMEM214, SCTR, FHDC1, DCXR

Further genes annotated to more specific terms (36):
TEKT2, CFAP77, A0A8V0YN14, PIERCE1, TENT5C, ENKUR, TEKT5, IFT70A, SPMIP6, CIMIP2C, KIF9, NUMA1, CEP162, MNS1, CCDC173L, CFAP144, RIBC2, CFAP20, CFAP161, MAPRE1, CFAP126, KIF18A, CFAP68, EFHB, SPAG8,
CCSAP, CFAP45, EFHC2, PAFAH1B1, SAXO2, KIF18B, FAM161A, MAFIP, TUBB4B, NME7, EFHC1
